type I interferon binding
Homo sapiens, Gene Ontology annotations

Binding to a type I interferon. Type I interferons include the interferon-alpha, beta, delta, epsilon, zeta, kappa, tau, and omega gene families.

Identifier: GO:0019962
Synonyms: type I IFN binding
Parent terms: is a interferon binding
Aspect: molecular function
Evidence codes: IPI physical interaction; ISS sequence or structural similarity

Genes annotated directly (2):
- IFNAR1 (interferon alpha and beta receptor subunit 1): enables, ISS
- IFNAR2 (interferon alpha and beta receptor subunit 2): enables, IPI with IFNA2 PMID:7759950
